GO term: positive regulation of amyloid-beta formation
Species: Dictyostelium discoideum
Database: Gene Ontology annotations
Description: Any process that activates or increases the frequency, rate or extent of amyloid-beta formation.
Identifier: GO:1902004
Synonyms: positive regulation of beta-amyloid formation; up regulation of beta-amyloid formation; up-regulation of beta-amyloid formation; upregulation of beta-amyloid formation
Parent terms: is a regulation of amyloid-beta formation; is a positive regulation of amyloid precursor protein catabolic process
Regulates: positively regulates amyloid-beta formation
Aspect: biological process
Evidence codes: IBA biological aspect of ancestor

Genes annotated directly (1):
- DDB_G0285677 (hypothetical protein): involved in, IBA
